# ligand-gated ion channel activity involved in regulation of presynaptic membrane potential

Organism: Homo sapiens
Source: SynGO

Annotated genes (24):
- GRIN3B (glutamate ionotropic receptor NMDA type subunit 3B): PMID 22564863 (nonneuron, patchclamp, overexpression)
- KCNMA1 (potassium calcium-activated channel subfamily M alpha 1): PMID 11739569 (intacttissue, patchclamp, antagonist)
- GABRA5 (gamma-aminobutyric acid type A receptor subunit alpha5): PMID 17681556 (nonneuron, patchclamp, overexpression)
- GRIA4 (glutamate ionotropic receptor AMPA type subunit 4): PMID 12670305 (nonneuron, patchclamp, overexpression)
- GRIK2 (glutamate ionotropic receptor kainate type subunit 2): PMID 17620617 (intacttissue, nonneuron, patchclamp, wb, generic, overexpression)
- GRIN2A (glutamate ionotropic receptor NMDA type subunit 2A): PMID 19666514 (intacttissue, nonneuron, patchclamp, overexpression, antagonist)
- GRIK4 (glutamate ionotropic receptor kainate type subunit 4): PMID 20026616 (nonneuron, patchclamp, overexpression)
- GABRB2 (gamma-aminobutyric acid type A receptor subunit beta2): PMID 26592470 (nonneuron, patchclamp, overexpression)
- GRIA1 (glutamate ionotropic receptor AMPA type subunit 1): PMID 8824304 (nonneuron, patchclamp, overexpression)
- GRIA2 (glutamate ionotropic receptor AMPA type subunit 2): PMID 10704491 (nonneuron, patchclamp, overexpression)
- HTR3A (5-hydroxytryptamine receptor 3A): PMID 25989383 (nonneuron, patchclamp, overexpression)
- GABRR1 (gamma-aminobutyric acid type A receptor subunit rho1): PMID 23583111 (intacttissue, patchclamp, antagonist)
- GRIN2D (glutamate ionotropic receptor NMDA type subunit 2D): PMID 8886398 (nonneuron, patchclamp, overexpression)
- GRIN1 (glutamate ionotropic receptor NMDA type subunit 1): PMID 19666514 (intacttissue, nonneuron, patchclamp, overexpression, antagonist)
- GABRA2 (gamma-aminobutyric acid type A receptor subunit alpha2): PMID 22711532 (nonneuron, patchclamp, overexpression)
- GRIK5 (glutamate ionotropic receptor kainate type subunit 5): PMID 20026616 (nonneuron, patchclamp, overexpression); PMID 18562611 (nonneuron, patchclamp, overexpression)
- GRIK3 (glutamate ionotropic receptor kainate type subunit 3): PMID 17620617 (intacttissue, nonneuron, patchclamp, wb, generic, knockout, overexpression)
- GABRB1 (gamma-aminobutyric acid type A receptor subunit beta1): PMID 26950270 (nonneuron, patchclamp, overexpression)
- GABRA3 (gamma-aminobutyric acid type A receptor subunit alpha3): PMID 22539847 (nonneuron, patchclamp, overexpression)
- GABRA1 (gamma-aminobutyric acid type A receptor subunit alpha1): PMID 22539847 (nonneuron, patchclamp, overexpression)
- GRIK1 (glutamate ionotropic receptor kainate type subunit 1): PMID 1373382 (nonneuron, patchclamp, overexpression)
- GLRA1 (glycine receptor alpha 1): PMID 8137830 (nonneuron, patchclamp, overexpression)
- GRIN2B (glutamate ionotropic receptor NMDA type subunit 2B): PMID 19666514 (nonneuron, patchclamp, overexpression)
- GRIA3 (glutamate ionotropic receptor AMPA type subunit 3): PMID 12670305 (nonneuron, patchclamp, overexpression)

GO term: GO:0099507
